# abnormal endoplasmic reticulum organization

Organism: Schizosaccharomyces pombe
Source: PomBase single-locus phenotype annotations

A cellular process phenotype observed in the vegetative growth phase of the life cycle in which endoplasmic reticulum (ER) organization is abnormal. ER organization results in the assembly, arrangement of constituent parts, or disassembly of the endoplasmic reticulum.

Genes whose perturbation gives this phenotype (5):
- cmp7 (ESCRT III complex subunit): cmp7delta (deletion, microscopy) PMID:41259369
- erg25 (C-4 methylsterol oxidase): erg25+ (wild_type, Overexpression, microscopy) PMID:31217286
- gls1 (glucosidase I Gls1): gls1delta (deletion, microscopy) PMID:30389790
- lem2 (LEM domain nuclear inner membrane protein Heh1/Lem2): lem2delta (deletion, microscopy) PMID:41259369
- vps4 (AAA family ATPase Vps4): vps4delta (deletion, microscopy) PMID:41259369

Further genes annotated to more specific terms (5):
- fhn1 (eisosome assembly protein Fhn1)
- pil1 (lipid binding protein Pil1)
- rtn1 (reticulon Rtn1)
- sey1 (GTP-binding protein Sey1)
- sle1 (protein sle1)

Identifier: FYPO:0000805
Synonyms: abnormal endoplasmic reticulum organisation; abnormal endoplasmic reticulum organization during vegetative growth; abnormal ER organization
Parent terms: is a abnormal cellular component organization during vegetative growth
Child terms with annotated genes: abnormal cortical endoplasmic reticulum organization (5)
